increased histone H4-K16 acetylation at centromere central core during vegetative growth
Schizosaccharomyces pombe, PomBase single-locus phenotype annotations

A cellular process phenotype observed in the vegetative growth phase of the life cycle in which acetylation of lysine at position 16 of histone H4 in at the centromere central core occurs to a greater extent than normal.

Identifier: FYPO:0004324
Synonyms: increased histone H4K16 acetylation at centromere central core during vegetative growth
Parent terms: is a increased histone H4-K16 acetylation during vegetative growth

Genes whose perturbation gives this phenotype (2):
- mcl1 (DNA polymerase alpha accessory factor Mcl1): mcl1-101 (amino_acid_mutation, Not assayed or wild type, Chromatin immunoprecipitation experiment) PMID:18493607
- pol1 (DNA-directed DNA polymerase alpha catalytic subunit POL1): swi7-H4 (unknown, Not assayed or wild type, Chromatin immunoprecipitation experiment) PMID:18493607
